Organism: Danio rerio
Source: FishEnrichr library GO Biological Process 2018
Set type: genes annotated to a Gene Ontology biological process

Genes (43):
- ulk2 (unc-51 like autophagy activating kinase 2)
- nsfl1c (NSFL1 (p97) cofactor (p47))
- si:ch211-260e23
- trappc8 (trafficking protein particle complex subunit 8)
- tp53inp1 (tumor protein p53 inducible nuclear protein 1)
- atg7 (ATG7 autophagy related 7 homolog (S. cerevisiae))
- rab23 (RAB23, member RAS oncogene family)
- map1lc3c (microtubule-associated protein 1 light chain 3 gamma)
- atg9b (autophagy related 9B)
- si:ch1073-143l10
- LOC100332293 (WD repeat domain phosphoinositide-interacting protein 1)
- atg3 (autophagy related 3)
- wipi2 (WD repeat domain, phosphoinositide interacting 2)
- gabarapl2 (GABA type A receptor-associated protein like 2)
- rab1ab (RAB1A, member RAS oncogene family b)
- pik3c3 (phosphatidylinositol 3-kinase, catalytic subunit type 3)
- ulk1b (unc-51 like autophagy activating kinase 1)
- map1lc3a (microtubule-associated protein 1 light chain 3 alpha)
- atg16l2 (autophagy related 16 like 2)
- atg14 (autophagy related 14)
- atg101 (autophagy related 101)
- gabarapb (GABA type A receptor-associated protein b)
- emc6 (ER membrane protein complex subunit 6)
- map1lc3b (microtubule-associated protein 1 light chain 3 beta)
- tp53inp2a (tumor protein p53 inducible nuclear protein 2a)
- zgc:92606 (zgc:92606)
- atg4b (autophagy related 4B, cysteine peptidase)
- rb1cc1 (RB1-inducible coiled-coil 1)
- atg12 (ATG12 autophagy related 12 homolog (S. cerevisiae))
- si:ch73-45o6
- ubxn2a (UBX domain protein 2A)
- atg4a (autophagy related 4A, cysteine peptidase)
- atg5 (ATG5 autophagy related 5 homolog (S. cerevisiae))
- wdr45b (WD repeat domain 45B)
- wdr45 (WD repeat domain 45)
- atg2b (autophagy related 2B)
- gabarapa (GABA type A receptor-associated protein a)
- atg9a (ATG9 autophagy related 9 homolog A (S. cerevisiae))
- atg16l1 (autophagy related 16 like 1)
- wipi1 (WD repeat domain, phosphoinositide interacting 1)
- map1lc3cl (microtubule-associated protein 1 light chain 3 gamma, like)
- becn1 (beclin 1, autophagy related)
- atg13 (ATG13 autophagy related 13 homolog (S. cerevisiae))

Gene set: autophagosome organization (GO:1905037)
